Organism: Gallus gallus
Source: miEAA, miRBase Chromosomes precursor

microRNAs (1):
gga-mir-726

microRNA set: AADN04014979.1
